PMC8807720-41398 2022 1806 MOESM2 ESM.xlsx-TableS8-Supplementary Table 8 Transcriptome-wide Association Study Of Cognitive Trajectory In ROS MAP Cohort ROS1
Homo sapiens, Enrichr library Rummagene kinases

Study: PMC8807720
Set type: gene sets mined from supplementary tables of open-access papers
Resource: https://rummagene.com/

Genes (1715):
ZCCHC17, PLXDC2, FAM3A, TUBA1A, RNF24, LRTOMT, AMZ2, MAP3K3, MBD3, KBTBD3, FCHSD2, ZDHHC22, MAP4K4, RABL3, RFX2, INTS7, IP6K2, DNAH7, TRAPPC6A, FAM171A1, PRKAG1, PNPT1, TDRKH, HS3ST1, USP31,
SH2D5, PTCH1, SKI, VWA3A, FAM241A, RPL15, RRM1, ZNF665, UGGT2, POMT1, TMEM107, SLC44A1, STK35, MRTFA, NPR1, GDF11, RUFY1, KREMEN2, MRPL13, PRICKLE2, KEL, HSPB3, SEPHS1, NCDN, GRM1,
ANLN, CCKBR, AP4B1, IGSF3, SEMA3G, IKBIP, NACC2, IQCC, NQO1, SIPA1, PDYN, HOMER3, EIF3M, NACC1, TIMP1, PDS5B, ZNF467, MTA3, TMBIM1, MYO1B, TSNAXIP1, COMMD3-BMI1, RAD9A, AMPD3, TMEM209,
MT1X, TOP1MT, ANGPT2, STARD13, CENPE, BMP7, ZNF592, MECR, PLD5, MOSMO, ZBTB34, VPS26B, TRPM6, GFOD1, VIPAS39, LIAS, ING1, TUBA8, EPHA7, ZSCAN18, OSGEP, DHRS7B, MED21, BCKDK, AHDC1,
HYI, KCNN1, EMC3, POU3F3, NCK2, PCIF1, F3, ZMYND12, RASAL3, FRAT1, MESD, ZKSCAN5, MDM2, SPAG9, CFAP69, AXIN1, TECTA, ARHGEF17, AGFG2, CYB5R1, TIGD5, PHF21A, JAKMIP2, SLC39A8, EMD,
PADI2, DOK3, INF2, TTLL3, VAV3, CMTM3, CYLD, TUFM, CHCHD7, IRS2, SGK2, TMEM184B, TIMM22, MAST1, SKIC8, MGAT4A, SPECC1L, UACA, ZHX1, SPACA6, FKBPL, CARNS1, PNRC1, DAB2IP, AQP6,
UTP25, CHCHD2P9, PDPK2P, HIF3A, MEPCE, UNG, NEK3, PKP1, PRKX, ZNF18, ZNF853, THSD4, CSK, ZNF598, MCAM, GLB1L3, TMEM67, KDM2A, PLGRKT, SP140, TMEM254, ERFE, CLASP1, POLN, RASSF8,
SLC35H1, RABIF, JAG1, PITPNM1, TCHH, FADS1, MOB3C, SMAD4, SCYL1, RNASE1, DHX57, BBS4, TCF7L1, CMTM4, LDB3, BRCC3, FADS3, USP11, SLC49A4, ACTG1, HMGB2, TIAM2, ZNF219, FNIP2, SSC5D,
LENG1, FCHO1, EPHA4, AP4E1, TAL1, INTS13, CASKIN1, ORAI2, SEMA3A, ZBTB47, PTMS, EGLN1, RAPGEF5, RNF220, KAT6B, E2F4, GIGYF2, RBM43, ATXN7L3, ZMAT1, SYNJ2, HEMK1, ALPK3, SLC25A48, HP1BP3,
MUC3A, TET1, SLFN5, CCDC80, ITGB5, NAA35, ZNF641, ODC1, LGI2, KIAA0930, HSD17B8, TM7SF2, XYLT2, ZMYND8, ZNF142, ACOX1, NAT10, MKRN2OS, RIN2, SRD5A3, KCNJ3, DOCK5, NFKB1, MTMR10, EXD2,
PLXNB1, MSRB1, JADE3, POLR2H, PPP2R2B, EPHX2, MAGT1, SESN1, PHF23, USP4, LZTS3, TMEM101, NTAN1, HIGD1B, IFI44, ACER3, BRK1, KEAP1, TMEM116, KLF15, SPTBN5, SLC30A3, RASSF3, ARHGAP31, ROBO2,
DYNC1LI2, EID2B, TRAK2, ZNF418, RPS2, GBP2, FZD9, VASP, LRRC8B, VCL, TCEAL1, NEURL4, SDF2L1, KANK2, YIF1A, IVD, EPC2, MAP3K10, IL33, SAP30L, NSMCE3, NFATC2, ABCA7, CADM3, SMC1A,
MT2A, ZDHHC1, CNST, INPP5J, COBL, GNG11, VPS25, ZNF319, RFLNB, TMEM256, MBTPS1, TGFB3, CHCHD4, PLK5, ECI2, LCLAT1, SLC16A8, TRANK1, WBP2NL, MAFF, TNFSF10, GJA1, EMX2, FADS2, COLGALT1,
XPO4, CROT, OVOL2, BCL2L1, SUPT7L, DDIT4, LARP1B, GRHL1, DDB1, PTPN21, TRAM1L1, CEP19, LETMD1, EEF1A1, MECP2, CRYBG3, TEKT2, CES2, RABEPK, CELSR3, HMGB3, GARIN5A, UBLCP1, RNF181, NEK1,
LRP3, MCPH1, IGFBP7, ZDHHC23, HRC, DNAAF11, ERBIN, RPS6KA5, PDZD11, CTF1, B3GAT2, EHMT1, MAP3K13, CCDC14, CPT2, UBTD2, IP6K1, DENND5B, LTBP2, DHX58, PLS3, SLC43A3, ADCYAP1R1, COL9A3, BCKDHB,
ABCA6, PRUNE1, GPSM1, XKR8, ARSG, SOX5, NEK8, EIF3F, THPO, SLC39A11, STARD10, DNAJC18, BCL2, DENND4B, TEF, GNG4, PANK2, CNKSR3, IQSEC2, PAQR4, DEGS2, RFX1, LIN7C, AK4, SCRG1,
LRRC1, NUMBL, NFS1, PIGM, SGK1, SETD2, DLC1, SCG3, TMEM125, HSPA2, TNS1, MRAS, RAB5C, DIP2A, ENO3, MBD2, HEXIM1, PMS2, EPAS1, WDR76, SLC41A1, PSD2, RABGAP1L, SHC1, PELI1,
DMKN, MARCKSL1, TSPAN15, HARS2, KHDRBS1, DRD1, CIZ1, ODAD3, NEFH, PRMT8, SLC5A3, PER1, EEF2K, LYSMD3, ANXA2, ADORA1, ROBO3, CXCL12, N4BP1, CEP83, TANC2, CCDC6, ALOX12B, PNPLA6, S100A16,
RAF1, EIF4E1B, ARHGEF6, GAS1, NTNG1, POLA1, INSYN2A, MYCN, ATP5MC2, PAMR1, CHST5, DBN1, AFF2, NEK7, SEPTIN8, DHDDS, DBI, EZR, BRD9, PRDM16, HECA, HMBOX1, LDLRAD3, CHD3, FBL,
ARHGEF40, PHF12, OCIAD1, IAH1, EHHADH, GATAD1, ITPRID2, MTUS2, GLI2, HADHA, SLC25A37, PPP4R1, RHOQ, ARRDC2, KIAA1614, PPM1B, NRBP2, COA4, FABP5, VANGL2, FREM3, PMPCA, TRIM45, ORC6, GAB1,
MAL, OGA, IVNS1ABP, MIER2, ZFAT, CINP, METTL1, FUT9, NOS1, FMNL2, NYNRIN, AJAP1, SLC38A12, CYP27A1, IFT140, ZC3H7B, SARDH, ACAD9, SUCLG2, MCM6, SMIM10L2B, NOG, GALR1, TAPT1, GALNT11,
HMGN2, MYORG, PDE2A, PALMD, GEM, PDCD6, TMEM161B, PTPN23, CD81, KCNC4, AHRR, LEPR, PRDM4, GIPR, MED25, RANBP3, SLC44A3, ZMYND10, MGAT5B, FHIP1B, INKA2, JUND, FAM53C, CXCR4, MED29,
SPDEF, LDLRAD4, FAM131B, RERE, GPER1, TRIO, PTRHD1, HNRNPA1L2, BSDC1, CCDC40, ZCCHC18, DAXX, GRAMD1C, NUDT2, GCNT4, TBC1D1, PANK4, TAF1L, PHF2, FLII, CCDC69, ARMC10, SNN, OSBPL11, PIR,
ARHGAP21, APLN, APBA1, ZCCHC12, ETV4, SLITRK3, KLF13, TMEM14C, INPPL1, IMPDH1, MAN2B1, MBOAT2, GPX3, PHYKPL, SLC29A1, ARMCX5, TAFA5, CDS2, TCIM, ARG2, ANGPTL2, MACROD1, HSDL2, MDGA1, SIRPA,
ACTN1, DDX60, GCA, ZNF385C, ZNF250, TLCD3B, KANSL1, PPP1R16B, NEMP1, HDAC4, BMI1, ATP1B3, NGB, PTPN4, CAMKK2, MAPK13, PDE10A, SPG21, CCL2, KIF5C, TAF4, STAG2, PPP4R3A, PTP4A1, ELP2,
CCDC85C, ABLIM2, CD38, ZNF518A, ARHGAP17, NFIC, KCNH5, PAFAH1B3, BRPF3, B3GLCT, ST8SIA1, RIMS1, FOXN3, FZD7, PRDX6, CCDC102A, MYO7B, NOL3, ANKRD40, HSPG2, HNRNPAB, FNDC5, NF2, PPEF1, PDIA3,
OTUD7A, NIM1K, RASGEF1A, TLE2, TMEM88, PDZD7, CNNM1, TRAF3, IZUMO4, KIF1A, PTK6, PGAP2, EBF4, TIMM8B, CLIP2, SKA2, MON1A, MANBAL, CIPC, SCN7A, CCDC138, MLLT3, KLHL2, TNS3, PRR13,
NEU3, SEC11C, HOOK2, ZBTB7B, ITPKA, H1-0, FAM171A2, TADA2B, DEK, PPP1R1A, FOXO4, TAF1D, PDPK1, KIF1B, CLIP1, CHGA, INO80E, KIAA0753, ZCCHC3, NPTX1, DVL2, TFCP2, DNAJB11, SH3PXD2B, TAF1,
GOLM1, SFR1, DMGDH, COL4A4, C3AR1, FIZ1, POU3F2, ITGA10, MEIS3, RAB36, KSR2, CCDC120, ARHGAP11A, MXI1, ZNF689, LRRC4B, CACNA2D2, NDUFA6, COL27A1, CHST11, PPCS, KCNJ16, ABL2, KIF13A, ZKSCAN3,
NUCB1, GLOD4, CREBL2, ACTR10, DOK4, DCAF1, RIPOR3, HDGF, SYTL1, EXOC3L1, NCALD, ARHGAP35, RNF207, RAB3IL1, PHLPP1, SLC43A2, PTPRT, SLC40A1, ARRDC4, SLC13A3, ACO1, FOXJ1, PDHX, NDE1, SRRT,
WDR75, PHETA1, ZNF423, CES4A, HSP90B1, MAP2K4, CHCHD2, IRAK1, PPM1D, VAT1, LMCD1, OTOGL, TLN1, CRY2, METTL23, UIMC1, PIEZO2, AMMECR1L, ITPK1, SWAP70, CBR1, TWNK, YY1, SYTL4, PGAP6,
SLC13A5, HCN2, CDH7, OPRD1, TMCO1, NFATC4, PPP1CC, FBRSL1, ARMH3, NRN1, LSM8, NRXN3, PLAG1, PRELP, H2AZ2, USF2, CFAP52, SPN, PRTN3, SP140L, THOC6, CAMK2G, PKD1L2, MSH2, CHPF2,
KIAA1671, ABTB2, UBE2V2, PLPBP, NOD1, DPH2, FRAT2, SLC6A17, SNX27, PLEC, ATG4D, OPRK1, LPIN2, PFKP, PTPRF, PPP1R26, NWD1, KIF5B, SVEP1, PISD, LARP6, LRRN3, CHST6, PLIN4, PREX1,
MTO1, GIT1, RIIAD1, SLC8A1, SLA, HBA1, ALDH1A1, ARSK, CLASRP, AMPD2, ATG4B, MYCBPAP, PAF1, RPS6KA1, CAMSAP3, DDX20, CARD11, FAM193A, TTC28, CPM, SMIM30, AK4P3, PALM3, SLC4A2, IL17RB,
TEAD2, HIPK1, COL18A1, ZKSCAN4, ZRANB3, GPCPD1, BAIAP2L2, GFOD2, INPP5E, PHTF1, GPC4, PIK3IP1, ZNF740, PIK3CD, CAMK4, CHD9, HFE, GPHN, SCUBE2, ITGA8, SMTN, MIGA1, VGF, SALL3, IRS1,
WNT5A, DNAJC5G, NXF1, MPV17L2, C1S, RSPO3, PSEN2, RBM17, QDPR, POLDIP3, PPP1R2B, ATR, TPM1, WDR86, FAM117B, LMOD1, GOLM2, TBC1D5, THOC1, CAPN15, SMIM3, RAB9A, SEPTIN4, AMOT, TCTN3,
TMEM25, UBL4A, ODR4, CDC25B, PROB1, NOTCH2, F10, TFDP2, PNMA5, ITGB8, MAX, IGIP, HMG20B, LYRM1, HNRNPA1L3, SEC22A, TRIP10, ST6GALNAC2, KCNJ10, MAZ, UBL7, MLST8, EMCN, FANCE, LIX1,
PHF7, IQGAP3, CDC42EP3, HR, TIFA, CRB2, SLCO4A1, ORC3, CDK8, TTC9B, CEP68, SLC6A9, ERMARD, LBH, MARVELD1, RABGGTA, KCNN3, AGPAT1, ZNF585A, MAG, MCM7, MYO5C, LGMN, FAM107A, TRAFD1,
RNF41, FKTN, FFAR4, FAH, IDH2, CDK5, ITPRIP, ADCY4, TTC14, RAP1GAP2, POLR2F, RBP4, HBP1, KCNK9, PDE7B, SETD1A, SPHK2, CSAD, PLA2G4C, NHSL3, POGK, SSH1, WDHD1, FBXO42, PLEKHB1,
TBCA, S100B, ALOX15B, ABHD6, ZRANB2, ZBTB37, CCDC74A, GADD45A, CACNB3, TTBK1, GLUL, TRIM26, KCNC1, CPEB3, CCNF, POLR2G, DIAPH1, ARHGEF10L, SYBU, B3GALT5, PYCR2, ZNF358, KIF13B, EMX1, ATP8B2,
P2RX7, RMND5A, RAB24, CPQ, PLEKHM2, SGCB, CDKN2C, ADRA1D, MIER1, WNT7A, PIGF, NHLRC3, PLLP, SPATA13, FBXO41, PLAGL2, WSCD2, RER1, EGFR, RAPGEF1, RPN2, TIMELESS, TAF9B, TMEM223, CAMK2B,
RGS14, CARD6, SIRT1, SAMD4A, THAP11, GPR137B, GPR143, RIDA, RASGEF1B, WBP2, CHIC2, ZFX, DUSP1, MID1IP1, STK11IP, TYMS, COPZ1, SMIM10L2A, COX15, SRSF4, GCKR, ZBTB44, TBX6, LRRC4, GALNTL6,
GPR108, SEMA7A, STAG1, SBF1, NSMCE1, FLNA, ADAMTS2, ATPAF1, CSF1, TAGLN, MED10, VEZF1, PIK3R3, RASA4B, UBAP2, CDK18, HIPK2, NR6A1, BMAL1, DUS2, GTF2H3, POLL, TCEAL5, TASP1, SYNDIG1L,
HMGCL, MSRA, EPB41L1, ZNF585B, ANXA2P2, EPN1, ARAP1, TCERG1, ADAM33, LAS1L, WDR26, GABRB3, ARRDC3, CARMIL1, ACIN1, COL7A1, XPA, DNAJC12, CELSR2, TMUB2, GGA2, NEBL, IFT52, PELI2, HEBP2,
MYRIP, LRRC39, TCTN1, GLB1L, ZNF704, MRPS16, SERPINE2, KIF3C, PPM1G, KCNJ9, TMEM14B, H3-3A, TMSB4X, DDX39A, NALCN, FAM181B, TMC4, TMEM245, CDHR5, UNC13D, SSU72, MUC3B, GBP1, RPS18, FABP5P3,
VASH2, CYBC1, DNAJC19, MYOT, RASGRF1, IL36R, PLCXD3, CCDC3, ZNF664, SLCO3A1, WFS1, KLF4, BCL7A, RRAD, GAS2L1, AHCYL1, RND2, PRKY, FSD1L, CEBPZOS, UNC5A, RASA4, KCNK12, COL11A1, ASPHD2,
PPP1R2, RUSF1, H3-5, IP6K3, ITPKB, CNNM2, TOX4, MARCHF8, TMEM268, NCEH1, CEP290, DDX23, EXOSC1, HEXD, SEMA3B, TBC1D20, RAPGEF3, FBXO32, TMEM127, COX18, CIP2A, FAXDC2, KAT8, PPP1R2P1, CFAP221,
SOWAHA, COL4A1, ZNF609, LNPK, ZCCHC9, SULF1, DBNDD2, CD82, GNE, RBM3, KIF1C, SVOP, DYNC2LI1, ZFR, BRSK1, SP1, FBXO2, ARHGAP45, RBM38, BMPR1A, SPR, ING5, HDAC11, ANXA1, SLC22A5,
PYCR3, TTF2, NHSL1, MTG1, SORT1, TTC7B, LRATD2, ARMH4, IRF2BP1, DPH6, EEF1A1P5, COL4A3, WWC1, CFAP263, CTPS2, MITF, PPFIBP2, BRWD1, NUP133, BTBD6, TRIM8, YES1, STX6, GINS2, AMD1,
KIAA1958, TRPM2, RPRM, FLAD1, ATF7IP2, TMEM243, HSD11B2, GLIPR2, GSPT1, FBXO31, IFFO2, IRAK2, ASCL1, SLC39A12, GRM4, TPD52L1, RGS19, CDC16, U2AF2, COL6A1, ZNF438, AGBL4, TNFRSF18, CASP9, ATP5PB,
RBL1, LRCH4, DLG2, CCDC74B, NUP85, PHF19, FXYD1, KCNJ6, NINJ1, CETN3, RPH3A, RNF144A, ST6GAL2, SLC9A5, PHYHD1, USP21, TAF8, TGIF2, AKR1B1, EFR3B, CSRP1, CAPN2, PARD6A, DNAJC10, KCND3,
ALS2CL, PTGDS, NIPA1, JPH3, MYO10, DUSP16, FRMPD2, LIN9, ELK1, GSTK1, STK36, G3BP1, TLCD1, WBP1L, RBPMS2, ITGA11, NPM1, DDOST, CPSF3, CUL7, TMA16, POMP, HDAC9, LGALS3, SBSPON,
FANK1, APRT, SLC25A26, VPS54, ZNF582, ADCY5, MAL2, PPIE, ITGA1, LRRN2, WIZ, ENTREP3, WNT10B, FHAD1, GBP3, SSR2, CCS, SDSL, PTPRU, IL1R1, MTR, RPLP0, TEAD1, SNPH, CHID1,
SDAD1, KPTN, CASC3, CHRAC1, CEP250, CTCF, POU6F1, HSP90B2P, CACNG7, APTX, SEMA3F, ZBTB40, CP, SLC25A18, SPAG5, KMT2D, TBL3, ARHGEF15, ALMS1, FAM13B, DTX3, SAR1A, PTCHD1, ALPL, GPRASP1,
NFKBIA, ATXN7L1, BPGM, SEPTIN3, RCC1, AIG1, DNAAF5, SNRPE, ZDHHC12, MLF2, PDE6D, CHML, PLD2, TBR1, MRPL23, HSD17B12, GOLPH3, ETFDH, TCN2, CDCA8, SLC6A12, ZNF787, PPDPF, ALG13, RIMS4,
KLHL17, FNDC4, ARAP3, TRIM54, TXNDC17, PTCD3, PCYOX1L, ATN1, TMEM218, TMEM14EP, MCTS1, QTMAN, GPALPP1, WBP1, ZNF189, RARB, MED12, NDUFA10, CROCC, B9D1, RAPGEF2, TOMT, STAU1, TTC39A, RAB11FIP5,
CRTAP, PYROXD1, CYB5R4, TLE4, CLCN7, LMO2, ZMYM3, CLCN6, CSRNP1, EEF1B2, LRRC56, LYRM9, HNRNPA1, SYNCRIP, EYA2, DDIT4L, MAPKBP1, WSCD1, ZNF652, RNF130, CBFA2T3, ADIPOR2, PRTG, ABCB8, PLEKHA6,
JADE2, TRAPPC9, FTL, ZNF385A, GEMIN8, MRPL30, DOCK1, ZBBX, MED13L, CASZ1, STARD7, MDK, B3GALT1, CTIF, SWI5, RNMT, S100A4, SIRT4, TMEM119, SLC38A2, MVP, MTSS2, KCNF1, GJC1, SAMD1,
SASH1, LMO3, SLC17A9, ULK3, CMTM5, FBLN2, SLC16A6, TMEM108, SLC1A6, ST7, GRIPAP1, FKBP5, RNF43, CLTB, DMAC1, EP300, FGD1, KDR, SPAG16, ATF1, SMOX, MR1, ISLR2, ADRA2A, PLTP,
MTF1, AMER3, NRIP2, MICALL1, PODNL1, TMCC2, RSPH14, RFTN2, CCP110, ANXA9, RXRA, CISD1, ZNF646, TUBB2B, PCDHB15, NPY1R, CC2D1B, FOLH1B, DNAH5, RNF141, ADGRF5, ADAM15, VEZT, TMED4, RBP1,
VPS9D1, ADCY9, FZD8, PIF1, INPP4B, ZBTB12, FAM107B, SLC29A2, CLMN, GLI1, SLC4A11, SHE, CENPO, IL17RD, ZNF160, PCED1B, BCL7B, NFIB, MINDY1, FRMPD2B, SRP9, CXXC1, TFAP2E, ARL4D, PDZRN3,
CHP1, GRIP1, THOC7, TRAF5, AGAP1, CARHSP1, DNMT1, BRCA1, TMEM14DP, RTN2, GAREM2, ALDH5A1, WDR77, MAF1, PRSS35, ZNF334, ZC3H18, AZIN2, SSBP3, GRK6, BOLA3, ARL6IP6, MSRB3, DENND11, PPP4R2,
ANP32E, AVEN, GPAT4, AGAP3, KIF5A, ZHX3, G0S2, ZNF471, PAK4, SPON2, RUFY2, CREBBP, KCTD16, CLSTN2, KLHL29, SNAP23, KLF8, SOX13, PXMP4, FBXL18, CORO1C, PRKCB, POLD1, TRIM13, GCDH,
ZCCHC14, RPLP0P6, ASS1, SSX2IP, MEIS3P2, UBAP1, RARS2, PURG, DECR1, SCOC, SIPA1L3, PIP5K1C, RPL29, ADGRE2, EML6, ZBTB14, PDE4DIP, SMIM10, PPP6R1, IMMP2L, VMA21, ADAMTS4, ADTRP, PRR19, MPPED2,
NCOA1, SOX12, SIDT2, CHST1, TBC1D24, MTMR3, MCCC2, PLEKHA1, L3MBTL1, MAPK7, NLRX1, CCDC97, TAC1, RGS4, MRPS6, FANCC, CDYL2, CCDC149, CAPZB, MXRA8, NIT1, SYDE1, HLF, ZNF347, SLC16A14,
SPCS1, BAALC, HCFC1, SCRIB, DUSP19, RAB6B, ZNF768, SMPD4, SOCS4, DIRAS1, LUZP1, COL5A3, DGKG, GRAMD1B, KLHL24, ACTL6B, IFT27, CKAP2, LRP5, RANBP3L, KCNH2, LY6G5C, TGFB1, ADAMTSL3, DTX1,
PRDM8, CBX5, DRC3, TMEM144, ISYNA1, SST, PPP2R5A, GALNT6, ISLR, HOPX, SVIL, CRELD2, NSUN2, FOLH1, EMP3, AIFM3, APBB3, CCDC191, SHANK3, CDR2L, SYT3, RBM45, HMGN1, ZNF143, SKP1,
CAB39L, CD101, SAMTOR, GSAP, PSD4, WDR62, SOAT1, HIVEP3, HBA2, MEIS3P1, ADGRE5, NUDT21, TICAM1, ZFP57, NDUFA5, PARD3, HMCN2, COA3, ME2, SEMA4A, ADCYAP1, GSS, TAMALIN, MFGE8, CIC,
CYP11A1, MOG, NELFA, CEMIP2, SSR4, NPNT, ENTREP2, ZNF639, CHCHD5, SCFD2, HS6ST1, CREB3L1, FURIN, AMT, ST8SIA4
